# Stiff elbow

Organism: Homo sapiens
Source: Human Phenotype Ontology gene annotations

A sensation of tightness in the elbow joint when attempting to move it, especially after a period of inactivity.

Genes with this phenotype in their diseases (2):
- SETBP1 (SET binding protein 1): Schinzel-Giedion syndrome (ORPHA:798, very rare)
- TBX3 (T-box transcription factor 3): ulnar-mammary syndrome (OMIM:181450, 1/3)

Identifier: HP:0025259
Synonyms: Elbow stiffness
Parent terms: is a Joint stiffness
